microRNA set: HOXB7
Species: Homo sapiens
Database: miEAA, TransmiR Transcription factors precursor

microRNAs (2):
- hsa-mir-221
- hsa-mir-222
